Organism: Homo sapiens
Source: Probes & Drugs

Targets (8):
- ADRA1A (adrenoceptor alpha 1A): biochemical pActivity 6.0
- ADRA1B (adrenoceptor alpha 1B): biochemical pActivity 6.0
- ADRA1D (adrenoceptor alpha 1D): biochemical pActivity 6.0
- ADRA2A (adrenoceptor alpha 2A): biochemical pActivity 5.16
- ADRA2B (adrenoceptor alpha 2B): biochemical pActivity 5.16
- ADRA2C (adrenoceptor alpha 2C): biochemical pActivity 5.16
- DRD2 (dopamine receptor D2): biochemical pActivity 6.38
- HTR1A (5-hydroxytryptamine receptor 1A): cellular pActivity 8.4

Compound: EMD 56551
